# Cole-Carpenter syndrome 1

Organism: Homo sapiens
Source: GenCC gene-disease validity submissions

Genes (1):
- P4HB (prolyl 4-hydroxylase subunit beta): moderate (autosomal dominant, Ambry Genetics); moderate (autosomal dominant, Genomics England PanelApp); strong (autosomal dominant, Labcorp Genetics (formerly Invitae)) PMID:3794889 PMID:10842295; strong (autosomal dominant, G2P) PMID:25683117; 1 more

Identifier: MONDO:0007204
